# regulation of synaptic scaling

Organism: Rattus norvegicus
Source: Gene Ontology annotations
Aspect: biological process
Evidence codes: IMP mutant phenotype

A process that modulates synaptic scaling. Synaptic scaling is a form of synaptic plasticity, which entails uniform adjustments in the strength of all synapses on a cell in response to prolonged changes in the electrical activity of the cell.

Genes annotated directly (1):
- Grip1 (glutamate receptor interacting protein 1): involved in, IMP PMID:26109571

Identifier: GO:0150092
Parent terms: is a regulation of synaptic plasticity
